Organism: Xenopus tropicalis
Source: Alliance of Genome Resources disease annotations
Evidence codes: IEA electronic annotation

Associated genes (1):
- htr2a (5-hydroxytryptamine (serotonin) receptor 2A, G protein-coupled): implicated via orthology, IEA based on HTR2A (Hsa)

Disease: bruxism
A sleep disorder that involves involuntarily grinding or clenching of the teeth while sleeping.
Identifier: DOID:2846
Synonyms: bruxism - teeth grinding; teeth grinding; teeth grinding disorder; teeth grinding disorders
Parent terms: is a tooth disease; is a sleep disorder
